phosphatidylinositol-3,4,5-trisphosphate binding
Candida parapsilosis CDC317, Gene Ontology annotations

Binding to phosphatidylinositol-3,4,5-trisphosphate, a derivative of phosphatidylinositol in which the inositol ring is phosphorylated at the 3', 4' and 5' positions.

Identifier: GO:0005547
Synonyms: PIP3 binding
Parent terms: is a anion binding; is a phosphatidylinositol phosphate binding
Aspect: molecular function
Evidence codes: IEA electronic annotation

Genes annotated directly (1):
- CPAR2_704020 (Arf family guanine nucleotide exchange factor): enables, IEA
